# median neuropathy

Organism: Danio rerio
Source: Alliance of Genome Resources disease annotations
Evidence codes: IEA electronic annotation

Disease involving the median nerve, from its origin at the BRACHIAL PLEXUS to its termination in the hand. Clinical features include weakness of wrist and finger flexion, forearm pronation, thenar abduction, and loss of sensation over the lateral palm, first three fingers, and radial half of the ring finger. Common sites of injury include the elbow, where the nerve passes through the two heads of the pronator teres muscle (pronator syndrome) and in the carpal tunnel (CARPAL TUNNEL SYNDROME).

Associated genes (8):
- erbb4b (erb-b2 receptor tyrosine kinase 4b): marker via orthology, IEA based on Erbb4 (Rno)
- erbb4a (erb-b2 receptor tyrosine kinase 4a): marker via orthology, IEA based on Erbb4 (Rno)
- erbb2 (erb-b2 receptor tyrosine kinase 2): marker via orthology, IEA based on Erbb2 (Rno)
- npy (neuropeptide Y): marker via orthology, IEA based on Npy (Rno)
- erbb3a (erb-b2 receptor tyrosine kinase 3a): marker via orthology, IEA based on Erbb3 (Rno)
- egfra (epidermal growth factor receptor a (erythroblastic leukemia viral (v-erb-b) oncogene homolog, avian)): marker via orthology, IEA based on Egfr (Rno)
- erbb3b (erb-b2 receptor tyrosine kinase 3b): marker via orthology, IEA based on Erbb3 (Rno)
- si:ch73-383l1.1 (si:ch73-383l1.1): marker via orthology, IEA based on Erbb4 (Rno)

Further genes annotated to more specific terms (2):
comp, ttr

Identifier: DOID:571
Synonyms: Distal Medial Neuropathies; Distal Medial Neuropathy; Median Nerve Disease; Median Nerve Diseases; Median Nerve Neuralgia; Median Nerve Neuralgias
Parent terms: is a mononeuritis of upper limb and mononeuritis multiplex
Child terms with annotated genes: carpal tunnel syndrome (2)
